# KLC1

Organism: Homo sapiens
Source: Harmonizome dataset NURSA Protein-Protein Interactions
Set type: interacting protein
Association: protein-protein associations by co-occurrence of proteins in complexes recovered using IP-MS
Measurement: protein complex by immuno-precipitation followed by mass spectrometry

kinesin light chain 1. Conventional kinesin is a tetrameric molecule composed of two heavy chains and two light chains, and transports various cargos along microtubules toward their plus ends. The heavy chains provide the motor activity, while the light chains bind to various cargos. This gene encodes a member of the kinesin light chain family. It associates with kinesin heavy chain through an N-terminal domain, and six tetratricopeptide repeat (TPR) motifs are thought to be involved in binding of cargos such as vesicles, mitochondria, and the Golgi complex. Thus, kinesin light chains function as adapter molecules and not motors per se. Although previously named "kinesin 2", this gene is not a member of the kinesin-2 / kinesin heavy chain subfamily of kinesin motor proteins. Extensive alternative splicing produces isoforms with different C-termini that are proposed to bind to different cargos; however, the full-length nature and/or biological validity of most of these variants have not been determined. [provided by RefSeq, Jul 2008] (NCBI Entrez Gene Database, 3831)

Genes (2):
KIF5B, KLC2

Link: http://www.ncbi.nlm.nih.gov/gene/3831
